Organism: Gallus gallus
Source: Gene Ontology annotations
Aspect: molecular function
Evidence codes: IBA biological aspect of ancestor; IEA electronic annotation

Genes annotated directly (1):
- UMPS (uridine monophosphate synthetase): enables, IEA; IBA

GO term: orotidine-5'-phosphate decarboxylase activity
Catalysis of the reaction: H+ + orotidine 5'-phosphate = CO2 + UMP.
Identifier: GO:0004590
Parent terms: is a carboxy-lyase activity
